# Neurodevelopmental disorder-craniofacial dysmorphism-cardiac defect-skeletal anomalies syndrome due to a point mutation

Organism: Homo sapiens
Source: Orphanet rare diseases and associated genes

Associated genes (1):
- HNRNPK (heterogeneous nuclear ribonucleoprotein K): disease-causing germline mutation(s) (loss of function), PMID:26173930

Identifier: ORPHA:453504
Parent terms: is a Neurodevelopmental disorder-craniofacial dysmorphism-cardiac defect-skeletal anomalies syndrome
